ZNF830 (zinc finger protein 830)
Homo sapiens, ChEA3 tissue library, other lower GI

Content: genes co-expressed with the factor in samples of this tissue

Co-expressed genes (300):
DNAJC19, NUDT2, RPP25L, SF3B6, SUMO2, DDX50, NDUFA12, ZCCHC9, BAD, POP5, COMMD6, MRPS14, RP11-977G19.10, TMEM14A, POLR2G, EMC6, TOMM7, NAA20, PPIH, BORCS7, SNRPD1, EIF1B, COMMD3-BMI1, FDX2, NTHL1,
WDR83OS, ATOX1, SGF29, DMAC1, CHCHD1, ISOC2, FSAF1, TMBIM4, DCTN3, MRPL53, SNRPB2, CTC-487M23.8, MRPS24, MRPL40, CIAO2B, LSM2, SMIM20, LSM7, SELENOH, PTRH2, RP11-196G11.1, COPS9, PSMB5, SPCS1, MRPL43,
BCKDHA, NDUFAF2, PTRHD1, DAD1, COMMD1, ZCRB1, MED10, NFU1, RPL35A, MAGOH, ERCC1, CHCHD5, SUPT4H1, UXT, ATP5PO, LAMTOR1, C12orf57, AC012314.1, AC012314.2, AC012314.3, AC012314.4, AC012314.5, AC012314.6, NHP2, CCDC124,
SNRPE, LSM3, SNRPA1, POLR2K, NUDT5, MRPS11, UQCRH, MRPL27, RBMX2, RPP21, CHCHD6, TRAPPC3, DRG1, DYRK4, TAF11, MRPL51, CUTA, ATP5MJ, HDDC2, SSBP1, DHRS12, MRPL2, NELFE, NDUFB11, TMEM18,
RBX1, HAX1, EEF1AKMT1, TOMM5, RPS23, PRDX4, RPLP1, C14orf119, TIMM13, CCDC167, PAM16, NDUFB7, RPS29, SNRPD3, FMC1, TRAPPC1, MKKS, SS18L2, BTF3, CKLF, NSMCE1, NPM3, NDUFB2, AP2S1, COA5,
RPL26L1, RPS13, RNASEK, SELENOK, NEDD8, COX6C, TARBP2, CCDC59, LSM6, MRPL22, PMF1-BGLAP, ATP5PF, ELOF1, TXN2, TMSB4XP4, RPA3, NDUFA11, ARL3, UBXN1, ANAPC11, RTL8A, POLR2F, RABGGTA, PSMB1, TOMM6,
APRT, SNRPD2, RPL18, MRPL32, TMEM9, PSMD9, COA4, NOSIP, NBDY, PSMB7, SERF1B, MRPS18B, EIF4EBP3, GRPEL1, NUDT1, MRPS28, BLVRA, WHR1, POLR3GL, MRPL55, COXFA4, GET3, PBDC1, NME1, NUTF2,
PARK7, NIFK, RNF7, FLYWCH2, NDUFS8, DGUOK, NDUFS3, SCAND1, MICOS13, NMRAL1, RPL41, PNKD, SNHG32, POP4, UBA52, DPM3, MRPL11, SDR39U1, SMNDC1, EXOSC7, TSSC4, COX14, BEX3, LAMTOR4, UQCC2,
NDUFA8, EAPP, MRPL48, NPRL2, LSM5, EXOSC5, NDUFB6, AAAS, RBM4, NAA38, ZMAT5, NDUFAF3, TIMM8B, SEC61B, RPS15A, DDAH2, TRAPPC6A, TMA16, HIGD2A, RWDD1, TRAPPC4, YBEY, NDUFB8, DPM2, RPL30,
MRPL34, MRPL1, SEC61G, ZNF576, CRCP, RPS21, RPS5, AIMP2, FIS1, NABP2, TMEM11, RP11-195F19.5, STX8, PMS2P7, UQCR11, MPV17, TMEM219, THYN1, PIN1, MRPL17, DRAP1, THAP7, METTL5, ELP6, MRPL24,
HCFC1R1, NDUFS4, USE1, NTMT1, MRPL14, GTF2A2, NME3, ARL16, MRPL33, SEC11A, TBCC, UQCC3, MRPS21, RFXANK, RPL39L, NOB1, BUD31, MLST8, TMED1, TMEM177, RNF181, SAP18, EIF3G, FAM32A, MRPL57,
EMC4, NSA2, ING4, UQCC5, PMS2P4, TMEM256, PSMB6, NDUFA6, PHPT1, TRMT112, SNRPC, SNRNP25, VAMP5, TRAPPC2L, RPS17, MRPL23, NOP16, BOLA3, C18ORF21, MEAF6, BANF1, NDUFA13, ARL2, ZNF593, METTL1
